Organism: Homo sapiens
Source: Gene Ontology annotations
Aspect: cellular component
Evidence codes: IDA direct assay; IEA electronic annotation; IPI physical interaction; NAS non-traceable author statement

Genes annotated directly (14):
- ATP8A2: part of, IPI PMID:20947505; IEA
- ATP8A1: part of, IPI PMID:20961850; IDA PMID:31416931; IPI PMID:31416931; IEA
- ATP8B4: part of, IPI PMID:20961850; IEA
- ATP10A: part of, IDA PMID:25947375; IPI PMID:25947375; IEA
- ATP8B3: part of, NAS PMID:20961850
- ATP10D: part of, IDA PMID:25947375; IPI PMID:25947375; IEA
- ATP8B1: part of, IPI PMID:20961850; IDA PMID:25239307; IDA PMID:25947375
- ATP8B2: part of, IPI PMID:20961850; IEA
- ATP11A: part of, IDA PMID:25947375; IPI PMID:25947375; IEA
- ATP11B: part of, IPI PMID:31571211
- CDC50B (cell division cycle 50 P4-ATPase accessory subunit B): part of, IPI PMID:20961850
- CDC50A (cell division cycle 50 P4-ATPase accessory subunit A): part of, IPI PMID:20947505; IPI PMID:20961850; NAS PMID:20961850; IPI PMID:21914794; 7 more
- ATP10B: part of, IDA PMID:25947375; IPI PMID:25947375; IEA
- ATP11C: part of, IPI PMID:21914794; IDA PMID:32493773; IEA

GO term: phospholipid-translocating ATPase complex
A protein complex that functions as a phospholipid-translocating P-Type ATPase.
Identifier: GO:1990531
Synonyms: aminophospholipid translocase complex; APLT complex; P4-ATPase complex; phospholipid flippase complex
Parent terms: is a transporter complex
